ganglioside GM3 binding (GO:1905575)
Mus musculus, miEAA, GO Annotations indirect mature

microRNAs (1):
- mmu-miR-181a-5p
